Relations of Homo sapiens RHOBTB1 in curated interaction databases, through Pathway Commons

RHOBTB1 interacts with ACVR1 (BIND) [PMID 15761153]; ADAMTS6 (BIND) [PMID 15949438]; AFG1L (BIND) [PMID 15949438]; AKAP12 (BIND) [PMID 15949438]; ALDH3A2 (BioGRID) [PMID 31871319]; ALDH8A1 (BIND) [PMID 15949438]; AMY1A (IntAct/BioGRID) [PMID 28514442, 33961781]; AMY1B (IntAct/BioGRID) [PMID 28514442, 33961781]; AMY1C (IntAct/BioGRID) [PMID 28514442, 33961781]; APBB3 (IntAct/BioGRID) [PMID 28514442, 33961781]; APC (BIND) [PMID 15949438]; ARHGEF19 (BIND) [PMID 15949438]; ATP1B1 (BIND) [PMID 15949438]; BGLAP (BIND) [PMID 15949438]; BMPR1B (BIND) [PMID 15761153]; BNIP1 (BIND) [PMID 15949438]; BPIFA2 (IntAct/BioGRID) [PMID 28514442, 33961781]; BRD2 (BIND) [PMID 15949438]; BRD8 (BIND) [PMID 15949438]; BRINP2 (BIND) [PMID 15949438]; C1QTNF2 (BIND) [PMID 15949438]; C1orf35 (BIND) [PMID 15949438]; CACYBP (BioGRID) [PMID 31871319]; CAD (BioGRID) [PMID 31871319]; CAGE1 (BIND) [PMID 15949438].
RHOBTB1 interacts with CAMK2A (BIND) [PMID 15949438]; CCDC138 (BioGRID) [PMID 31871319]; CCN2 (BIND) [PMID 15949438]; CCNB1 (BIND) [PMID 15949438]; CCNO (BIND) [PMID 15949438]; CCT2 (BioGRID) [PMID 31871319]; CCT7 (BioGRID) [PMID 31871319]; CDC20 (BIND) [PMID 15949438]; CDK7 (BIND) [PMID 15949438]; CDKN1A (BIND) [PMID 15949438]; CDKN2A (BioGRID) [PMID 31871319]; CEP131 (BioGRID) [PMID 31871319]; CGAS (BIND) [PMID 15949438]; CITED2 (BIND) [PMID 15949438]; CLTC (BioGRID) [PMID 31871319]; CNR1 (BIND) [PMID 15949438]; COIL (BioGRID) [PMID 31871319]; COP1 (BIND) [PMID 15949438]; COPS2 (BioGRID) [PMID 31871319]; COPS4 (BioGRID) [PMID 31871319]; COPS5 (IntAct/BioGRID) [PMID 21145461, 31871319]; COPS6 (IntAct/BioGRID) [PMID 21145461, 26186194, 28514442, 31871319, 33961781]; COPS7A (IntAct/BioGRID) [PMID 28514442, 31871319, 33961781]; COPS7B (BioGRID) [PMID 31871319, 33961781]; COPS8 (BioGRID) [PMID 31871319].
RHOBTB1 interacts with CPSF7 (BioGRID) [PMID 31871319]; CRNKL1 (BioGRID) [PMID 31871319]; CSF2 (BIND) [PMID 15949438]; CSRP1 (BIND) [PMID 15949438]; CST1 (IntAct/BioGRID) [PMID 28514442, 33961781]; CST2 (IntAct/BioGRID) [PMID 28514442, 33961781]; CST4 (IntAct/BioGRID) [PMID 28514442, 33961781]; CST5 (IntAct/BioGRID) [PMID 28514442]; CUL3 (IntAct/BioGRID) [PMID 18835386, 21145461, 23040068, 26100637, 30896450, 31431478 and 2 more]; CUL5 (BioGRID) [PMID 18835386]; CYP4A11 (BIND) [PMID 15949438]; DBN1 (BioGRID) [PMID 31871319]; DDX52 (BioGRID) [PMID 31871319]; DEPDC1B (BioGRID) [PMID 31871319]; DHCR7 (BioGRID) [PMID 31871319]; DHX16 (BioGRID) [PMID 31871319]; DLG5 (BioGRID) [PMID 31871319]; DNALI1 (BIND) [PMID 15949438]; DUSP1 (BIND) [PMID 15949438]; E2F2 (BIND) [PMID 15949438]; EBNA1BP2 (BIND) [PMID 15949438]; EEF1A1 (BIND) [PMID 15949438]; EGR1 (BIND) [PMID 15949438]; ERCC8 (BIND) [PMID 15949438]; ERLIN1 (BioGRID) [PMID 31871319].
RHOBTB1 interacts with ESR1 (BIND) [PMID 11358960]; ETF1 (BioGRID) [PMID 31871319]; EZR (BIND) [PMID 15949438]; FAAH (BIND) [PMID 15949438]; FASLG (BIND) [PMID 15949438]; FASTKD2 (BioGRID) [PMID 31871319]; FGF1 (BIND) [PMID 15949438]; FGFR4 (BIND) [PMID 15949438]; FOXD1 (BIND) [PMID 15949438]; FOXO3 (BIND) [PMID 15949438]; FOXP4 (BIND) [PMID 15949438]; FST (BIND) [PMID 15949438]; GALNT10 (BIND) [PMID 15949438]; GANAB (BioGRID) [PMID 31871319]; GEMIN4 (BioGRID) [PMID 31871319]; GJA1 (BIND) [PMID 15949438]; GLRX (BIND) [PMID 15949438]; GPS1 (BioGRID) [PMID 31871319, 33961781]; GRSF1 (BioGRID) [PMID 31871319]; GRWD1 (BioGRID) [PMID 31871319]; GTF3C1 (BioGRID) [PMID 31871319]; H2AC20 (BIND) [PMID 15949438]; H2AC25 (BIND) [PMID 15949438]; H2AC6 (BIND) [PMID 15949438]; H2AZ2 (BioGRID) [PMID 31871319].
RHOBTB1 interacts with H2BC11 (BIND) [PMID 15949438]; H2BC13 (BIND) [PMID 15949438]; HAT1 (BioGRID) [PMID 31871319]; HAUS2 (BioGRID) [PMID 31871319]; HAVCR1 (BIND) [PMID 15949438]; HDAC3 (BIND) [PMID 15949438]; HEATR1 (BioGRID) [PMID 31871319]; HLA-A (BIND) [PMID 15949438]; HNRNPA2B1 (BioGRID) [PMID 31871319]; HNRNPA3 (BioGRID) [PMID 31871319]; HNRNPC (BioGRID) [PMID 31871319]; HNRNPUL2 (BioGRID) [PMID 31871319]; HSD17B7 (BIND) [PMID 15949438]; HSP90AA1 (BioGRID) [PMID 22939624]; HSP90AB1 (IntAct) [PMID 22939624]; IGHA2 (IntAct) [PMID 28514442]; IL3 (BIND) [PMID 15949438]; IL4 (BIND) [PMID 15949438]; IL5 (BIND) [PMID 15949438]; IL9 (BIND) [PMID 15949438]; ILF3 (BioGRID) [PMID 31871319]; IRF1 (BIND) [PMID 15949438]; ITGB3BP (BIND) [PMID 15949438]; ITPR3 (BIND) [PMID 15949438]; JCHAIN (IntAct/BioGRID) [PMID 28514442, 33961781].
RHOBTB1 interacts with JUN (BIND) [PMID 15949438]; KAT5 (IntAct) [PMID 32814053]; KCNAB2 (BIND) [PMID 15949438]; KIAA0753 (BioGRID) [PMID 31871319]; KIF14 (BioGRID) [PMID 31871319]; KPNA1 (BioGRID) [PMID 31871319]; LAMA4 (BIND) [PMID 15949438]; LGALS8 (BIND) [PMID 15949438]; LHX4 (BIND) [PMID 15949438]; LMO3 (IntAct) [PMID 32814053]; LONP1 (BioGRID) [PMID 31871319]; LPP (BioGRID) [PMID 31871319]; MACROH2A1 (BioGRID) [PMID 31871319]; MADD (BioGRID) [PMID 31871319]; MAN1A2 (BIND) [PMID 15949438]; MAP2K2 (BioGRID) [PMID 31871319]; MAP3K1 (BIND) [PMID 15949438]; MAP3K7 (BIND) [PMID 15949438]; MCL1 (BIND) [PMID 15949438]; MDFI (BIND) [PMID 15949438]; ME1 (BIND) [PMID 15949438]; MEST (BioGRID) [PMID 31871319]; MMS19 (BioGRID) [PMID 31871319]; MOB2 (BioGRID) [PMID 31871319]; MPHOSPH10 (BioGRID) [PMID 31871319].
RHOBTB1 interacts with MRPL16 (BioGRID) [PMID 31871319]; MSL3 (BioGRID) [PMID 31871319]; MSX2 (BIND) [PMID 15949438]; MTO1 (BIND) [PMID 15949438]; MYO5A (BioGRID) [PMID 31871319]; MYO6 (BioGRID) [PMID 31871319]; NCBP1 (BioGRID) [PMID 31871319]; NCLN (BioGRID) [PMID 31871319]; NEDD8 (BioGRID) [PMID 31871319]; NOP53 (BioGRID) [PMID 31871319]; NPM1 (BIND) [PMID 15949438]; NR3C1 (BIND) [PMID 11358960]; NR5A2 (BIND) [PMID 15949438]; NSFL1C (BioGRID) [PMID 31871319]; OGT (BioGRID) [PMID 31871319]; OSTM1 (BIND) [PMID 15949438]; P4HA2 (BIND) [PMID 15949438]; PARP1 (BIND) [PMID 15949438]; PCDHGA7 (BIND) [PMID 15949438]; PDE10A (BIND) [PMID 15949438]; PDE5A (BioGRID) [PMID 30896450]; PDLIM4 (BIND) [PMID 15949438]; PEX19 (BIND) [PMID 15949438]; PFKM (BioGRID) [PMID 31871319]; PHIP (BioGRID) [PMID 31871319].
RHOBTB1 interacts with PI4KB (BIND) [PMID 15949438]; PIGR (IntAct/BioGRID) [PMID 28514442]; PIK3C2A (BioGRID) [PMID 31871319]; PINK1 (BIND) [PMID 15949438]; PIP5K1A (BIND) [PMID 15949438]; PLEKHA5 (BioGRID) [PMID 31871319]; PLPP3 (BIND) [PMID 15949438]; POGZ (BIND) [PMID 15949438]; POLR2C (BioGRID) [PMID 31871319]; POU4F3 (BIND) [PMID 15949438]; PPA1 (BioGRID) [PMID 31871319]; PPIB (BioGRID) [PMID 28514442, 33961781]; PRICKLE4 (BIND) [PMID 15949438]; PRKAG1 (BioGRID) [PMID 31871319]; PRKCA (IntAct) [PMID 32814053]; PRKN (IntAct) [PMID 32814053]; PRP4K (BioGRID) [PMID 31871319]; PRPF31 (BioGRID) [PMID 31871319]; PRSS41 (BioGRID) [PMID 31871319]; PSEN2 (BIND) [PMID 15949438]; PSG8 (IntAct/BioGRID) [PMID 28514442, 33961781]; PSIP1 (BioGRID) [PMID 31871319]; PSMB4 (BIND) [PMID 15949438]; PSMD1 (BioGRID) [PMID 31871319]; PSMD4 (BIND) [PMID 15949438].
RHOBTB1 interacts with PTBP1 (BioGRID) [PMID 31871319]; PTGS2 (BIND) [PMID 15949438]; PXDNL (BioGRID) [PMID 33961781]; RAD50 (BIND) [PMID 15949438]; RAD54L (BIND) [PMID 15949438]; RALY (BioGRID) [PMID 31871319]; RARA (BIND) [PMID 11358960]; RAVER1 (BioGRID) [PMID 31871319]; RB1 (BIND) [PMID 11358960, 15949438]; RBBP6 (BioGRID) [PMID 31871319]; RBMX (BioGRID) [PMID 31871319]; RBPJ (BioGRID) [PMID 31871319]; RFX5 (BIND) [PMID 15949438]; RGS4 (BIND) [PMID 15949438]; RHOBTB3 (BIND) [PMID 15949438]; RICTOR (BioGRID) [PMID 31871319]; RIOK1 (BIND) [PMID 15949438]; RNF20 (BioGRID) [PMID 31871319]; RNF213 (BioGRID) [PMID 31871319]; RNF40 (BioGRID) [PMID 31871319]; RNGTT (BIND) [PMID 15949438]; ROCK1 (BioGRID) [PMID 31431478]; ROCK2 (BioGRID) [PMID 31431478]; RPL29 (BioGRID) [PMID 31871319]; RPL36 (BioGRID) [PMID 31871319].
RHOBTB1 interacts with RPL39 (BIND) [PMID 15949438]; RPN1 (BioGRID) [PMID 31871319]; RREB1 (BioGRID) [PMID 31871319]; RRP1B (BioGRID) [PMID 31871319]; RRS1 (BioGRID) [PMID 31871319]; S100A4 (BIND) [PMID 15949438]; SAMD13 (BIND) [PMID 15949438]; SEC63 (BIND) [PMID 15949438]; SELENBP1 (BIND) [PMID 15949438]; SETDB1 (IntAct) [PMID 32814053]; SF3B5 (BioGRID) [PMID 31871319]; SGK1 (BIND) [PMID 15949438]; SHC1 (BIND) [PMID 15949438]; SLC22A4 (BIND) [PMID 15949438]; SLC22A5 (BIND) [PMID 15949438]; SLC25A1 (BioGRID) [PMID 31871319]; SLC2A1 (BioGRID) [PMID 31871319]; SLC2A5 (BIND) [PMID 15949438]; SMAD1 (BIND) [PMID 15761153]; SMAD2 (BIND) [PMID 15761153]; SMARCC1 (BioGRID) [PMID 31871319]; SMN1 (BioGRID) [PMID 31871319]; SMN2 (BioGRID) [PMID 31871319]; SMURF1 (BIND) [PMID 15761153]; SNX27 (BIND) [PMID 15949438].
RHOBTB1 interacts with SNX3 (BIND) [PMID 15949438]; SNX4 (BioGRID) [PMID 31871319]; SPEN (BioGRID) [PMID 31871319]; SPRR1A (BIND) [PMID 15949438]; SRP9 (BioGRID) [PMID 31871319]; SRRM1 (BioGRID) [PMID 31871319]; SSRP1 (BioGRID) [PMID 31871319]; SSX2IP (BioGRID) [PMID 31871319]; STK38 (BioGRID) [PMID 31871319]; SUDS3 (BioGRID) [PMID 31871319]; SUPT16H (BioGRID) [PMID 31871319]; SUPT7L (BioGRID) [PMID 31871319]; TAF15 (BioGRID) [PMID 31871319]; TAF6L (BioGRID) [PMID 31871319]; TAF7 (BIND) [PMID 15949438]; TARDBP (BioGRID) [PMID 31871319]; TBL3 (BioGRID) [PMID 31871319]; TCF7 (BIND) [PMID 15949438]; TFEB (BIND) [PMID 15949438]; TGFBR1 (BIND) [PMID 15761153]; THOC6 (BioGRID) [PMID 31871319]; TNF (BIND) [PMID 15949438]; TNFAIP3 (BIND) [PMID 15949438]; TNFSF18 (BIND) [PMID 15949438]; TOMM40 (BioGRID) [PMID 31871319].
RHOBTB1 interacts with TOP2B (BioGRID) [PMID 31871319]; TP53BP2 (BIND) [PMID 15949438]; TPGS1 (BioGRID) [PMID 31871319]; TPM3 (BioGRID) [PMID 31871319]; TPM4 (BioGRID) [PMID 31871319]; TRA2B (BioGRID) [PMID 31871319]; TRAF5 (BIND) [PMID 15949438]; TRERF1 (BIND) [PMID 15949438]; TRIM58 (BIND) [PMID 15949438]; TUBA1B (BioGRID) [PMID 31871319]; TUFT1 (BIND) [PMID 15949438]; TXNL1 (BioGRID) [PMID 31871319]; UBE2M (IntAct/BioGRID) [PMID 28514442, 28581483, 33961781]; ULBP3 (BIND) [PMID 15949438]; USP9X (BioGRID) [PMID 31871319]; VCP (BioGRID) [PMID 31871319]; VDR (BIND) [PMID 11358960]; VIM (BioGRID) [PMID 31871319]; VPS72 (BIND) [PMID 15949438]; WAC (BioGRID) [PMID 31871319]; WDCP (BioGRID) [PMID 31871319]; WDR36 (BioGRID) [PMID 31871319]; WDR43 (BioGRID) [PMID 31871319]; WRNIP1 (BIND) [PMID 15949438]; XPO5 (BioGRID) [PMID 31871319].
RHOBTB1 interacts with XPOT (BioGRID) [PMID 31871319]; XPR1 (BIND) [PMID 15949438]; YWHAG (IntAct) [PMID 32814053]; ZNF366 (BIND) [PMID 15949438]; ZNF687 (BIND) [PMID 15949438].